FECH
Homo sapiens, miEAA, miRTarBase mature

microRNAs (14):
hsa-miR-124-3p hsa-miR-1301-3p hsa-miR-16-5p hsa-miR-25-3p hsa-miR-25-5p hsa-miR-377-5p hsa-miR-4537 hsa-miR-455-3p hsa-miR-4668-5p hsa-miR-6086 hsa-miR-6499-3p hsa-miR-6516-5p hsa-miR-658 hsa-miR-6812-3p
